KEGG_MEDICUS_REFERENCE_DESMOSOMAL_CADHERIN_TO_WINT_SIGNALING_PATHWAY
Homo sapiens, MSigDB 2026.2.Hs, KEGG MEDICUS pathways

Pathway Definition from KEGG: DSC/DSG == DSC/DSG // JUP -| CTNNB -> (TCF/LEF+CBP). Desmosomal cadherin to Wint signaling pathway. Pathway ID: N02009. Pathway type: Reference. Pathway class: nt06549 Cadherin signaling.

Exact source: N02009

Members (15):
- CREBBP (CREB binding lysine acetyltransferase)
- CTNNB1 (catenin beta 1)
- DSC1 (desmocollin 1)
- DSC2 (desmocollin 2)
- DSC3 (desmocollin 3)
- DSG1 (desmoglein 1)
- DSG2 (desmoglein 2)
- DSG3 (desmoglein 3)
- DSG4 (desmoglein 4)
- EP300 (EP300 lysine acetyltransferase)
- JUP (junction plakoglobin)
- LEF1 (lymphoid enhancer binding factor 1)
- TCF7 (transcription factor 7)
- TCF7L1 (transcription factor 7 like 1)
- TCF7L2 (transcription factor 7 like 2)
